Set: MP_INCREASED_URINE_POTASSIUM_LEVEL
Species: Mus musculus
Database: MSigDB 2026.2.Mm, Mammalian Phenotype Ontology
Description: greater than normal amount of potassium in the urine
Exact source: MP:0005619

Members (18):
- Stub1 (STIP1 homology and U-Box containing protein 1)
- Vdr (vitamin D (1,25-dihydroxyvitamin D3) receptor)
- Tfcp2l1 (transcription factor CP2-like 1)
- Atp12a (ATPase, H+/K+ transporting, nongastric, alpha polypeptide)
- Cldn7 (claudin 7)
- Clcnkb (chloride channel, voltage-sensitive Kb)
- Slc4a11 (solute carrier family 4, sodium bicarbonate transporter-like, member 11)
- Mmut (methylmalonyl-Coenzyme A mutase)
- Slc2a9 (solute carrier family 2 (facilitated glucose transporter), member 9)
- Umod (uromodulin)
- Slc12a1 (solute carrier family 12, member 1)
- Wnk4 (WNK lysine deficient protein kinase 4)
- Ace (angiotensin I converting enzyme)
- Stk39 (serine/threonine kinase 39)
- Whamm (WAS protein homolog associated with actin, golgi membranes and microtubules)
- Slc5a2 (solute carrier family 5 (sodium/glucose cotransporter), member 2)
- Sgk1 (serum/glucocorticoid regulated kinase 1)
- Slc12a3 (solute carrier family 12, member 3)
